Regulator: mmu-miR-711 (microRNA 711)
Species: Mus musculus
Database: RegNetwork

Targets (120):
- Chp2 (calcineurin-like EF hand protein 2)
- Dagla (diacylglycerol lipase, alpha)
- Trim41 (tripartite motif-containing 41)
- Gnai2 (G protein subunit alpha i2)
- Klf2 (Kruppel-like transcription factor 2 (lung))
- Arhgef1 (Rho guanine nucleotide exchange factor 1)
- Htr1d (5-hydroxytryptamine (serotonin) receptor 1D)
- Crebrf (CREB3 regulatory factor)
- Atrnl1 (attractin like 1)
- Unc119 (unc-119 lipid binding chaperone)
- Srl (sarcalumenin)
- Nrp2 (neuropilin 2)
- Nfatc3 (nuclear factor of activated T cells, cytoplasmic, calcineurin dependent 3)
- Rnf31 (ring finger protein 31)
- Atxn2l (ataxin 2-like)
- Mll2
- Panx2 (pannexin 2)
- Stau2 (staufen double-stranded RNA binding protein 2)
- Gpx7 (glutathione peroxidase 7)
- Parp8 (poly (ADP-ribose) polymerase family, member 8)
- Rnf44 (ring finger protein 44)
- Mlst8 (MTOR associated protein, LST8 homolog (S. cerevisiae))
- Bcl2l1 (BCL2-like 1)
- Zfp385a (zinc finger protein 385A)
- Col7a1 (collagen, type VII, alpha 1)
- Ptbp3 (polypyrimidine tract binding protein 3)
- Npepps (aminopeptidase puromycin sensitive)
- Mlf2 (myeloid leukemia factor 2)
- Adam11 (a disintegrin and metallopeptidase domain 11)
- Cluh (clustered mitochondria homolog)
- Plch2 (phospholipase C, eta 2)
- Lyzl6 (lysozyme-like 6)
- Gpx6 (glutathione peroxidase 6)
- Eya2 (EYA transcriptional coactivator and phosphatase 2)
- Ntrk3 (neurotrophic tyrosine kinase, receptor, type 3)
- Duxbl
- Ccl3 (C-C motif chemokine ligand 3)
- Cimip3 (ciliary microtubule inner protein 3)
- Psmd5 (proteasome (prosome, macropain) 26S subunit, non-ATPase, 5)
- Pi4kb (phosphatidylinositol 4-kinase beta)
- Klhl5 (kelch-like 5)
- Usf1 (upstream transcription factor 1)
- Ncaph2 (non-SMC condensin II complex, subunit H2)
- Gm1070 (predicted gene 1070)
- Srebf2 (sterol regulatory element binding factor 2)
- Atat1 (alpha tubulin acetyltransferase 1)
- Ndrg2 (N-myc downstream regulated gene 2)
- Tanc2 (tetratricopeptide repeat, ankyrin repeat and coiled-coil containing 2)
- Apbb3 (amyloid beta precursor protein binding family B member 3)
- Slamf1 (signaling lymphocytic activation molecule family member 1)
- Impdh1 (inosine monophosphate dehydrogenase 1)
- Pecam1 (platelet/endothelial cell adhesion molecule 1)
- Slc17a4 (solute carrier family 17 (sodium phosphate), member 4)
- Stoml1 (stomatin-like 1)
- Cep70 (centrosomal protein 70)
- Slpi (secretory leukocyte peptidase inhibitor)
- Rprm (reprimo, TP53 dependent G2 arrest mediator candidate)
- Phldb1 (pleckstrin homology like domain, family B, member 1)
- Lemd2 (LEM domain containing 2)
- Borcs6 (BLOC-1 related complex subunit 6)
- Ccpg1 (cell cycle progression 1)
- Lgi1 (leucine-rich repeat LGI family, member 1)
- Edc4 (enhancer of mRNA decapping 4)
- E230015B07Rik (RIKEN cDNA E230015B07 gene)
- Odad1 (outer dynein arm docking complex subunit 1)
- Sema7a (sema domain, immunoglobulin domain (Ig), and GPI membrane anchor, (semaphorin) 7A)
- Socs1 (suppressor of cytokine signaling 1)
- Ppt2 (palmitoyl-protein thioesterase 2)
- Necap1 (NECAP endocytosis associated 1)
- Kcp (kielin/chordin-like protein)
- Hpn (hepsin)
- Slc44a1 (solute carrier family 44, member 1)
- Ddx49 (DEAD box helicase 49)
- Cyb5r2 (cytochrome b5 reductase 2)
- Ppp4r2 (protein phosphatase 4, regulatory subunit 2)
- Stx7 (syntaxin 7)
- Itgb4 (integrin beta 4)
- Zbtb4 (zinc finger and BTB domain containing 4)
- Sec16b (SEC16 homolog B, endoplasmic reticulum export factor)
- Rorc (RAR-related orphan receptor gamma)
- Armcx2 (armadillo repeat containing, X-linked 2)
- Aldh5a1 (aldhehyde dehydrogenase family 5, subfamily A1)
- Ada (adenosine deaminase)
- Mmp7 (matrix metallopeptidase 7)
- Hand2 (heart and neural crest derivatives expressed 2)
- Doc2a (double C2, alpha)
- C87414
- Hmgxb3 (HMG box domain containing 3)
- Ston2 (stonin 2)
- Sf3b5 (splicing factor 3b, subunit 5)
- Clstn1 (calsyntenin 1)
- Tarbp2 (TARBP2, RISC loading complex RNA binding subunit)
- Rhobtb1 (Rho-related BTB domain containing 1)
- Kcnn2 (potassium intermediate/small conductance calcium-activated channel, subfamily N, member 2)
- Akap1 (A kinase anchor protein 1)
- Igf2 (insulin-like growth factor 2)
- Kctd15 (potassium channel tetramerisation domain containing 15)
- Tsc22d3 (TSC22 domain family, member 3)
- Tmem132a (transmembrane protein 132A)
- Kcnh2 (potassium voltage-gated channel, subfamily H (eag-related), member 2)
- Ptpn5 (protein tyrosine phosphatase, non-receptor type 5)
- Csnk1g1 (casein kinase 1, gamma 1)
- Scpep1 (serine carboxypeptidase 1)
- Ctdspl2 (CTD small phosphatase like 2)
- Vat1l (vesicle amine transport protein 1 like)
- Syn1 (synapsin I)
- Tmem253 (transmembrane protein 253)
- Braf (B-Raf proto-oncogene, serine/threonine kinase)
- Mllt3 (myeloid/lymphoid or mixed-lineage leukemia; translocated to, 3)
- 2510039O18Rik (RIKEN cDNA 2510039O18 gene)
- Gata2 (GATA binding protein 2)
- Mycbp (MYC binding protein)
- Aldh6a1 (aldehyde dehydrogenase family 6, subfamily A1)
- Acvr1 (activin A receptor, type 1)
- G3bp1 (G3BP stress granule assembly factor 1)
- Ier3 (immediate early response 3)
- Samd4 (sterile alpha motif domain containing 4)
- Dlgap3 (DLG associated protein 3)
- Jph3 (junctophilin 3)
- Acot11 (acyl-CoA thioesterase 11)
